# Foot acroosteolysis

Organism: Homo sapiens
Source: Human Phenotype Ontology gene annotations

Genes with this phenotype in their diseases (6):
- COL3A1 (collagen type III alpha 1 chain): autosomal dominant Ehlers-Danlos syndrome, vascular type (OMIM:130050)
- KIF1A (kinesin family member 1A): Hereditary sensory and autonomic neuropathy type 2 (ORPHA:970, very frequent); neuropathy, hereditary sensory and autonomic, type 2A (OMIM:201300)
- NOTCH2 (notch receptor 2): acroosteolysis dominant type (OMIM:102500, 8/9)
- RETREG1 (reticulophagy regulator 1): Hereditary sensory and autonomic neuropathy type 2 (ORPHA:970, very frequent); neuropathy, hereditary sensory and autonomic, type 2A (OMIM:201300)
- SCN9A (sodium voltage-gated channel alpha subunit 9): Hereditary sensory and autonomic neuropathy type 2 (ORPHA:970, very frequent); neuropathy, hereditary sensory and autonomic, type 2A (OMIM:201300)
- WNK1 (WNK lysine deficient protein kinase 1): Hereditary sensory and autonomic neuropathy type 2 (ORPHA:970, very frequent); neuropathy, hereditary sensory and autonomic, type 2A (OMIM:201300)

Further genes annotated to more specific terms (3):
CTSC LMNA ZMPSTE24

Identifier: HP:0001842
Synonyms: Acroosteolysis of feet
Parent terms: is a Osteolytic defects of the phalanges of the toes
Child terms with annotated genes: Acroosteolysis of distal phalanges (feet) (4)
